Organism: Homo sapiens
Source: Harmonizome dataset Reactome Pathways 2014
Set type: pathway

Genes (9):
SAR1B, SEC31A, SEC24A, SEC23A, SEC13, SEC24C, SEC24D, SEC24B, PREB

Set: COPII (Coat Protein 2) Mediated Vesicle Transport
Link: http://www.reactome.org/PathwayBrowser/#/R-HSA-204005
